Organism: Sus scrofa
Source: miEAA, miRBase Seed family mature

microRNAs (1):
- ssc-miR-101

microRNA set: ACAGUAC
